# GO0060712 spongiotrophoblast layer development

Organism: Mus musculus
Source: miEAA, miRWalk GO mature

microRNAs (1):
mmu-miR-466h-5p
